# severe combined immunodeficiency with sensitivity to ionizing radiation

Organism: Xenopus tropicalis
Source: Alliance of Genome Resources disease annotations
Evidence codes: IEA electronic annotation

A severe combined immunodeficiency characterized by being T cell-negative, B cell-negative and natural killer cell-positive with sensitivity to ionizing radiation and that has material basis in mutation in the DCLRE1C gene on chromosome 10p13.

Associated genes (1):
- dclre1c (DNA cross-link repair 1C): implicated via orthology, IEA based on DCLRE1C (Hsa), Dclre1c (Mmu)

Identifier: DOID:0090012
Synonyms: artemis deficiency; Athabaskan severe combined immunodeficiency; RS-SCID; SCIDA; SCID, Athabascan type; SCID, Athabaskan type
Parent terms: is a autosomal recessive disease; is a severe combined immunodeficiency
